drug dependence
Danio rerio, Alliance of Genome Resources disease annotations

A substance dependence that involves the continued use of drugs despite problems related to use of the substance.

Identifier: DOID:9974
Synonyms: drug addiction
Parent terms: is a substance dependence
Child terms with annotated genes: opiate dependence (129); cocaine dependence (81); hallucinogen dependence (8)
Evidence codes: IEA electronic annotation

Associated genes (13):
- abcb4 (ATP binding cassette subfamily B member 4): implicated via orthology, IEA based on ABCB1 (Hsa)
- ache (acetylcholinesterase (Yt blood group)): implicated via orthology, IEA based on ACHE (Hsa)
- ankk1 (ankyrin repeat and kinase domain containing 1): implicated via orthology, IEA based on ANKK1 (Hsa)
- comta (catechol-O-methyltransferase a): implicated via orthology, IEA based on COMT (Hsa)
- comtb (catechol-O-methyltransferase b): implicated via orthology, IEA based on COMT (Hsa)
- creb1a (cAMP responsive element binding protein 1a): marker via orthology, IEA based on Creb1 (Rno)
- creb1b (cAMP responsive element binding protein 1b): marker via orthology, IEA based on Creb1 (Rno)
- cyp2y3 (cytochrome P450, family 2, subfamily Y, polypeptide 3): implicated via orthology, IEA based on CYP2B6 (Hsa)
- ncam1a (neural cell adhesion molecule 1a): implicated via orthology, IEA based on NCAM1 (Hsa)
- ncam1b (neural cell adhesion molecule 1b): implicated via orthology, IEA based on NCAM1 (Hsa)
- oprm1 (opioid receptor, mu 1): implicated via orthology, IEA based on OPRM1 (Hsa)
- si:zfos-411a11.2 (si:zfos-411a11.2): implicated via orthology, IEA based on CYP2B6 (Hsa)
- ttc12 (tetratricopeptide repeat domain 12): implicated via orthology, IEA based on TTC12 (Hsa)

Further genes annotated to more specific terms (164):
grk6, chrnb3a, grm5a, tacr3l, gabbr1a, pomca, gad1b, galr1b, slc1a2a, ntsr1, manea, gria1a, tacr3a, nr3c2, sirt2, gabrd, gabrb3, c3a.4, htr2aa, gria1b, ccser1, prl, gria3a, cart2, crp5,
grm5b, galr1a, npy1r, c3a.3, cnr1, chrm2b, gria2a, fosaa, pdyn, crp3, il6, homer2, pnoca, klhl5, nrg1, ctnnb2, c3a.6, fas, adra1aa, grin1a, egr1, gad1a, baxa, lrrc7, atp2b1a,
arrb2a, ap2m1b, atp2b1b, grin2ab, cxcl8b.3, chrna3, c3b.1, oprd1b, slc1a2b, bcl2a, srcin1a, nav3, oprd1a, smad3b, slc6a3, npy2r, faah, grin2ba, c3a.1, napepld, aldh2.1, drd1b, akt1, chrm5b, gabbr1b,
aldh2.2, npy2rl, chrm5a, chrm2a, tenm3, fkbp5, gria3b, drd2a, mc4r, homer1b, hcrt, adra1ab, crp6, per2, smarca4a, th, bmper, vegfab, gabrg2, mgll, oxt, tnfa, abat, c3a.2, trpv1,
grin2bb, dlg4b, nr3c1, mapk1, dbi, crhb, cnr2, ntrk2a, crhbp, oprl1, camk4, nsfa, ntrk2b, apcs, penkb, gstp1.2, chrnb3b, gdnfa, htr3a, ctnnb1, avp, prmt6, c9, gdnfb, tph2,
fosab, tph1a, bdnf, adra2a, crp4, crp7, grin2aa, nsfb, tph1b, c3b.2, zgc:153993, drd2b, drd4b, si:dkey-237h12.3, prl2, grm2b, mapk3, gstp1.1, pomcb, col21a1, gal, htr2cl1, dagla, gad2, grm2a,
ngfb, vegfaa, ap2m1a, htr2ab, arrb2b, ago2, smad3a, oprk1, kcnj6, ngfa, acvr2aa, drd4-rs, drd4a, pnocb
